Transcription factor: HOXA9 (homeobox A9)
Species: Homo sapiens
Database: ChEA3 tissue library, heart
Content: genes co-expressed with the factor in samples of this tissue

Co-expressed genes (300):
HOXA3, ZNF385C, FOXD2, HOXB7, SLITRK5, NKX6-2, RPL23AP65, HOXA10, CDH9, COXFA4L3, ASRGL1, UGT2B11, EMG1, KCNE3, MST1L, ARHGEF38, RP11-574K11.31, FRG1HP, RPL13AP7, FAM161B, HOXA7, Z97634.3, PTPRQ, TMEM184A, CFAP92,
RHEX, KCNE5, DNAAF1, SLC5A2, RP11-515E23.1, RP11-434D12.1, CD99P1, CCDC175, DDC, TEN1-CDK3, RP3-454G6.2, AC007040.11, UGT2A3, ANXA2R, CLEC18C, DNAAF4, SRARP, PCBP2P1, ABCC6P1, TRHDE, HOXA4, ZIC1, AC241377.1, HOXA6, ZNF729,
U47924.6, UGT2B7, BLNK, MACC1, ZNF518A, AC005752.10, RP11-834C11.7, HECW1, STPG2, SLC6A17, OR7E13P, MNAT1, PAX8, SPATA17, HOATZ, ATP6AP1L, NBDY, ANKRD18CP, RAB28P5, GPN1, SRP54-AS1, PRPF18, IQCH, AQP2, RP11-177B4.1,
SHISAL2A, RNF2P1, ACMSD, CFAP44, ZDHHC4, RP1-274L7.4, BMS1, BCORP1, IQANK1, SYT16, SLC44A3-AS1, RP11-467J12.4, IQUB, PDXDC1, FXYD2, DPYS, FAM135B, NFATC3, APOBEC3A, IDI2, OVOL1, TMED11P, SCAMP1, PGCKA1, BRI3BP,
ZNF19, ATP2C2, OR7E126P, CWC15, GNRHR, SEPTIN7P6, ANKRD20A11P, RP11-472I20.5, AC002429.5, ZNF286B, PDZK1, NBEAP1, BMS1P17, GTF2IP7, DGCR5, ATP6V0D2, OR7E12P, AC156455.2, RSPH10B, AC093642.5, CALCB, C1QTNF3-AMACR, HMGN2P46, RCAN3, STRIP1,
UBXN8, TRPM5, KCNE2, TZMP1, CFAP47, BMS1P4, NKAPP1, BRD3OS, AKAP17BP, RP1, AC241585.1, MRPS31P4, UCHL3, OR7E38P, RP11-496H1.1, AC006116.20, ADAM20P1, CASP8AP2, OR7E14P, HSD17B13, TMPRSS11BNL, GPR78, HSD17B6, SLC25A52, PIGBOS1,
KCNJ13, SUGT1, KCNK15, RP11-64C12.3, AC130709.1, HNRNPCP2, GLUD1P2, ENO4, HYDIN, AC000095.12, RP11-551L14.8, DNAH14, AC016582.2, BPHL, MKRN3, ZYG11A, VDAC1P8, ALG1L2, EIF2B2, BMS1P2, TEX21P, SUGT1P3, RP11-6L6.2, AC009120.3, ZNF839P1,
CCDC196, ST13P15, OR2A1, SIGLEC6, RP11-507M3.1, CEP164P1, IL36RN, PLGLB2, TAT, ANOS2P, DRC11L, ACKR5, CRB1, RPL23AP87, RP5-937E21.8, HSPD1P6, MUC5B, ZNF883, RP11-506B6.7, CCDC200, HNRNPCP3, PLA2G4E, ALDH3B2, NYAP2, PPP1R2,
CTD-2568A17.1, TMEM61, GRM5, HNRNPA1P7, SEPTIN14P19, PPP1R42, CCDC148, PRSS51, LGALS17A, XX-FW81066F1.2, RBBP4P2, CTD-2313N18.7, FAM238A, C3orf85, AC144568.4, MSH5-SAPCD1, RPL23AP34, RP11-885B4.2, CDR1, DEFB109B, ANKRD18DP, RP11-795F19.5, RPL23AP51, KRT13, RP11-1036E20.7,
RCL1, ESRRAP2, FAM25A, PAX9, HMGB1P35, PCBP2, C3orf80, RNF186, DEFB109A, AP005242.1, RP11-403I13.4, OR5BK1P, TPH1, RNASE3, ACSM4, PPP1R2P1, RP11-495P10.10, CTD-2285G11.1, DMBT1, HSFY2, KLRA1P, INHCAP, TMEM238L, SRD5A2, RAB40A,
UGT1A6, RP11-295P9.13, ERICH6, SAA2-SAA4, RBM8B, OR6U2P, SIGLEC22P, BMS1P21, PKD1L3, MISFA, RP11-15B24.3, RP11-464D20.2, HAPSTR1, RP11-84A14.6, GHRL, F11, C20orf204, HMGN2P27, RP11-274B21.13, RP11-206L10.8, UHRF2P1, FAM91A3P, CCDC179, DEFB109D, IGKJ2,
PDZK1P1, CDIPTOSP, RP13-33H18.1, RP11-119D9.4, LILRA4, SCIMP, AC092835.2, TMED6, RP11-402G3.5, CTD-2547E10.6, OR52H2P, RP3-511B24.5, CSNK1G1, PARP4P3, SFTA3, ZNF705A, BPIFB1, MUC22, MT1DP, LY6D, ACSM5P1, SNX18P26, HCG22, RPS21P4, RP3-465N24.5
